aromatic amino acid catabolic process
Candida tropicalis MYA-3404, Gene Ontology annotations

The chemical reactions and pathways resulting in the breakdown of an amino acid whose structure includes an aromatic ring.

Identifier: GO:0009074
Synonyms: aromatic amino acid family breakdown; aromatic amino acid family catabolism; aromatic amino acid family degradation
Parent terms: is a aromatic amino acid metabolic process; is a carboxylic acid catabolic process
Child terms with annotated genes: L-histidine catabolic process (1); L-tryptophan catabolic process (1)
Aspect: biological process
Evidence codes: IEA electronic annotation

Genes annotated directly (3):
- ARO9 (aromatic-amino-acid:2-oxoglutarate transaminase): acts upstream of or within, IEA
- ARO8 (bifunctional 2-aminoadipate transaminase/aromatic-amino-acid:2-oxoglutarate transaminase): acts upstream of or within, IEA
- CTRG_03020 (2-aminoadipate transaminase): acts upstream of or within, IEA

Further genes annotated to more specific terms (1):
CTRG_03162
